Sudden infant death syndrome
Homo sapiens, Enrichr library Rare Diseases AutoRIF ARCHS4 Predictions

Set type: genes associated with a disease
Resource: https://amp.pharm.mssm.edu/geneshot/

Genes (200):
ABLIM1 ABLIM2 ABR ACADS ACADVL ACO2 ACSM5 ACTN2 ADCY5 ADCY6 ADH1C ADPRHL1 ADSS1 AGPAT3 ALDH2 ALDH4A1 ALPK3 APOBEC2 ARHGEF10L ARHGEF11 ASB10 ASB2 ATP2A2 BCL2L2 BIN1
C10orf71 C1orf115 C4A C4B C6 CAMTA2 CASQ2 CDK18 CH17-472G23.4 CKM CKMT2 CLIC5 CMYA5 COBL COQ8A CORO6 COX6A2 CRAT CRY2 CSRP3 CTNNA3 CYP2J2 DAB2IP DCAF6 DES
DHRS7C DIRAS1 DNAJB2 DUSP3 ENO3 EPHX1 ESRRA FABP3 FBXO40 FHL1 FHOD3 FITM1 FXYD1 FYCO1 GAS7 GOT1 GPD1L GPT H6PD HHATL HJV HPR HRC HSPB6 HSPB7
HSPB8 ITGA7 ITIH4 JPH2 KCNIP2 KIF1C KLF9 KLHL31 KLHL38 LDB3 LDHD LIMS2 LMOD2 LRRC14B LRRC2 LYNX1 MAOB MAP4 MAPKAPK2 MAPRE3 MB MCF2L MFN2 MLIP MRAS
MYBPC3 MYH7 MYL2 MYL3 MYO18A MYO18B MYOM1 MYOM2 MYOM3 MYOZ2 MYPN MYZAP NDRG2 NDRG4 NEURL1B NFE2L1 NPY6RP NR1I2 NRAP NUCB1 OBSCN OGDH OPTN PACSIN3 PC
PDE4DIP PDK2 PEBP4 PERM1 PGAM2 PGM1 PINK1 PKD1 PLEKHM2 PLN PLPP7 POPDC2 PPP1R12B PPP1R3A PPP1R3C PRKACA PTGDS PTP4A3 RBM24 RCAN2 RP5-966M1.6 RPL3L RYR2 S100A1 SCN1B
SEC16B SELENOP SGCA SGCG SHISA4 SLC25A4 SLC41A1 SLC4A3 SMCO1 SMPX SMYD1 SNTA1 SORBS1 SORT1 SPEG SRL STBD1 STYXL2 SVIL SYNM SYNPO SYNPO2L TACC2 TCAP TCEA3
TEF THRA TMT1A TNNC1 TNS1 TNS2 TOLLIP TOM1L2 TP53INP2 TPCN1 TRDN TRIM54 TRIM63 TSPAN9 TTN TXLNB UNC45B WBP2 WDTC1 WI2-1896O14.1 WNK2 XIRP1 XIRP2 ZBTB47 ZER1
